Organism: Homo sapiens
Source: Harmonizome dataset Pathway Commons Protein-Protein Interactions
Set type: interacting protein
Association: protein-protein associations from low-throughput or high-throughput protein-protein interaction data
Measurement: association by data aggregation

Genes (18):
HSPA1B, SMAD4, SMAD2, BTRC, HSP90AA1, ELAVL1, STK11, FBXW11, HSP90AB1, UBC, APP, ACVR1, TGFBR1, ONECUT1, CDC37, PRKAA1, LATS1, HNF4A

Gene list: NUAK2
NUAK family, SNF1-like kinase, 2.  (NCBI Entrez Gene Database, 81788)
Link: http://www.ncbi.nlm.nih.gov/gene/81788
